Organism: Arabidopsis thaliana
Source: Gene Ontology annotations
Aspect: molecular function
Evidence codes: EXP inferred from experiment; IEA electronic annotation

Genes annotated directly (1):
- AT5MAT (HXXXD-type acyl-transferase family protein): enables, EXP PMID:17425720; IEA

GO term: cyanidin 3-O-[2''-O-(xylosyl)-6''-O-(p-coumaroyl) glucoside] 5-O-glucoside malonyltransferase activity
Catalysis of the reaction: anthocyanin A3 + malonyl-CoA = anthocyanin A5 + CoA.
Identifier: GO:0102585
Parent terms: is a acyltransferase activity, transferring groups other than amino-acyl groups
